Organism: Bos taurus
Source: Gene Ontology annotations
Aspect: molecular function
Evidence codes: IEA electronic annotation; ISS sequence or structural similarity

Genes annotated directly (1):
- CDK9 (cyclin dependent kinase 9): enables, IEA; ISS

GO term: histone H1-4S187 kinase activity
Catalysis of the reaction: histone H1-4-serine (position 27) + ATP = histone H1-4-phosphoserine (position 27) + ADP.
Identifier: GO:0140191
Parent terms: is a protein serine/threonine kinase activity; is a histone H1 kinase activity
